microRNA set: negative regulation of gene expression (GO:0010629) (part 1 of 2)
Species: Homo sapiens
Database: miEAA, GO Annotations indirect mature

microRNAs (1929):
hsa-let-7a-2-3p, hsa-let-7a-3p, hsa-let-7a-5p, hsa-let-7b-3p, hsa-let-7b-5p, hsa-let-7c-3p, hsa-let-7c-5p, hsa-let-7d-3p, hsa-let-7d-5p, hsa-let-7e-5p, hsa-let-7f-1-3p, hsa-let-7f-2-3p, hsa-let-7f-5p, hsa-let-7g-3p, hsa-let-7g-5p, hsa-let-7i-5p, hsa-miR-1-3p, hsa-miR-1-5p, hsa-miR-100-3p, hsa-miR-100-5p, hsa-miR-101-3p, hsa-miR-101-5p, hsa-miR-103a-2-5p, hsa-miR-103a-3p, hsa-miR-103b,
hsa-miR-105-5p, hsa-miR-106a-3p, hsa-miR-106a-5p, hsa-miR-106b-3p, hsa-miR-106b-5p, hsa-miR-107, hsa-miR-10a-3p, hsa-miR-10a-5p, hsa-miR-10b-3p, hsa-miR-10b-5p, hsa-miR-1178-3p, hsa-miR-1178-5p, hsa-miR-1179, hsa-miR-1180-3p, hsa-miR-1180-5p, hsa-miR-1181, hsa-miR-1182, hsa-miR-1183, hsa-miR-1184, hsa-miR-1185-1-3p, hsa-miR-1185-2-3p, hsa-miR-1185-5p, hsa-miR-1193, hsa-miR-1197, hsa-miR-1199-3p,
hsa-miR-1199-5p, hsa-miR-1200, hsa-miR-1202, hsa-miR-1203, hsa-miR-1204, hsa-miR-1205, hsa-miR-1206, hsa-miR-1207-5p, hsa-miR-1208, hsa-miR-122-5p, hsa-miR-1224-3p, hsa-miR-1224-5p, hsa-miR-1225-3p, hsa-miR-1225-5p, hsa-miR-1226-3p, hsa-miR-1226-5p, hsa-miR-1227-3p, hsa-miR-1227-5p, hsa-miR-1228-5p, hsa-miR-1229-3p, hsa-miR-1229-5p, hsa-miR-122b-3p, hsa-miR-122b-5p, hsa-miR-1231, hsa-miR-1233-3p,
hsa-miR-1233-5p, hsa-miR-1234-3p, hsa-miR-1236-3p, hsa-miR-1237-3p, hsa-miR-1237-5p, hsa-miR-1238-3p, hsa-miR-1238-5p, hsa-miR-124-3p, hsa-miR-124-5p, hsa-miR-1243, hsa-miR-1245a, hsa-miR-1245b-3p, hsa-miR-1246, hsa-miR-1247-3p, hsa-miR-1248, hsa-miR-1249-3p, hsa-miR-1249-5p, hsa-miR-1250-3p, hsa-miR-1251-3p, hsa-miR-1252-3p, hsa-miR-1252-5p, hsa-miR-1253, hsa-miR-1255a, hsa-miR-1255b-5p, hsa-miR-1257,
hsa-miR-1258, hsa-miR-125a-3p, hsa-miR-125a-5p, hsa-miR-125b-2-3p, hsa-miR-125b-5p, hsa-miR-126-3p, hsa-miR-126-5p, hsa-miR-1260a, hsa-miR-1260b, hsa-miR-1261, hsa-miR-1262, hsa-miR-1263, hsa-miR-1264, hsa-miR-1266-5p, hsa-miR-1268a, hsa-miR-1268b, hsa-miR-127-3p, hsa-miR-127-5p, hsa-miR-1270, hsa-miR-1271-3p, hsa-miR-1271-5p, hsa-miR-1272, hsa-miR-1273h-3p, hsa-miR-1273h-5p, hsa-miR-1276,
hsa-miR-1277-3p, hsa-miR-1277-5p, hsa-miR-1279, hsa-miR-128-1-5p, hsa-miR-128-2-5p, hsa-miR-128-3p, hsa-miR-1281, hsa-miR-1283, hsa-miR-1284, hsa-miR-1285-3p, hsa-miR-1286, hsa-miR-1287-5p, hsa-miR-1288-5p, hsa-miR-1289, hsa-miR-129-1-3p, hsa-miR-129-2-3p, hsa-miR-129-5p, hsa-miR-1290, hsa-miR-1291, hsa-miR-1292-5p, hsa-miR-1293, hsa-miR-1294, hsa-miR-1295a, hsa-miR-1295b-3p, hsa-miR-1295b-5p,
hsa-miR-1296-3p, hsa-miR-1296-5p, hsa-miR-1297, hsa-miR-1298-5p, hsa-miR-1299, hsa-miR-1301-3p, hsa-miR-1302, hsa-miR-1303, hsa-miR-1304-3p, hsa-miR-1304-5p, hsa-miR-1305, hsa-miR-1307-3p, hsa-miR-130a-3p, hsa-miR-130a-5p, hsa-miR-130b-3p, hsa-miR-130b-5p, hsa-miR-132-3p, hsa-miR-132-5p, hsa-miR-1322, hsa-miR-1323, hsa-miR-1324, hsa-miR-133a-3p, hsa-miR-133b, hsa-miR-134-5p, hsa-miR-1343-3p,
hsa-miR-1343-5p, hsa-miR-135a-3p, hsa-miR-135a-5p, hsa-miR-135b-3p, hsa-miR-135b-5p, hsa-miR-136-3p, hsa-miR-136-5p, hsa-miR-137-3p, hsa-miR-138-1-3p, hsa-miR-138-2-3p, hsa-miR-138-5p, hsa-miR-139-3p, hsa-miR-139-5p, hsa-miR-140-3p, hsa-miR-140-5p, hsa-miR-141-3p, hsa-miR-141-5p, hsa-miR-142-3p, hsa-miR-142-5p, hsa-miR-143-3p, hsa-miR-143-5p, hsa-miR-144-3p, hsa-miR-144-5p, hsa-miR-145-3p, hsa-miR-145-5p,
hsa-miR-1468-3p, hsa-miR-146a-5p, hsa-miR-146b-3p, hsa-miR-146b-5p, hsa-miR-1470, hsa-miR-147a, hsa-miR-148a-3p, hsa-miR-148b-3p, hsa-miR-149-3p, hsa-miR-149-5p, hsa-miR-150-3p, hsa-miR-150-5p, hsa-miR-151a-3p, hsa-miR-151a-5p, hsa-miR-151b, hsa-miR-152-3p, hsa-miR-152-5p, hsa-miR-153-5p, hsa-miR-1537-5p, hsa-miR-1539, hsa-miR-154-3p, hsa-miR-154-5p, hsa-miR-155-3p, hsa-miR-155-5p, hsa-miR-1587,
hsa-miR-15a-3p, hsa-miR-15a-5p, hsa-miR-15b-5p, hsa-miR-16-1-3p, hsa-miR-16-2-3p, hsa-miR-16-5p, hsa-miR-17-3p, hsa-miR-17-5p, hsa-miR-181a-2-3p, hsa-miR-181a-5p, hsa-miR-181b-5p, hsa-miR-181c-3p, hsa-miR-181c-5p, hsa-miR-181d-3p, hsa-miR-181d-5p, hsa-miR-182-3p, hsa-miR-182-5p, hsa-miR-1825, hsa-miR-1827, hsa-miR-183-3p, hsa-miR-183-5p, hsa-miR-184, hsa-miR-185-3p, hsa-miR-185-5p, hsa-miR-186-3p,
hsa-miR-186-5p, hsa-miR-187-3p, hsa-miR-188-5p, hsa-miR-18a-3p, hsa-miR-18a-5p, hsa-miR-18b-5p, hsa-miR-1908-3p, hsa-miR-1908-5p, hsa-miR-1909-3p, hsa-miR-1909-5p, hsa-miR-190a-3p, hsa-miR-190a-5p, hsa-miR-190b-5p, hsa-miR-191-5p, hsa-miR-1910-3p, hsa-miR-1910-5p, hsa-miR-1912-3p, hsa-miR-1913, hsa-miR-1914-5p, hsa-miR-1915-3p, hsa-miR-1915-5p, hsa-miR-192-3p, hsa-miR-192-5p, hsa-miR-193a-3p, hsa-miR-193a-5p,
hsa-miR-193b-3p, hsa-miR-193b-5p, hsa-miR-194-3p, hsa-miR-195-3p, hsa-miR-195-5p, hsa-miR-196a-3p, hsa-miR-196a-5p, hsa-miR-196b-5p, hsa-miR-197-3p, hsa-miR-197-5p, hsa-miR-1972, hsa-miR-1973, hsa-miR-1976, hsa-miR-199a-3p, hsa-miR-199a-5p, hsa-miR-199b-3p, hsa-miR-199b-5p, hsa-miR-19a-3p, hsa-miR-19b-1-5p, hsa-miR-19b-3p, hsa-miR-200a-3p, hsa-miR-200b-3p, hsa-miR-200c-3p, hsa-miR-200c-5p, hsa-miR-202-3p,
hsa-miR-202-5p, hsa-miR-203a-3p, hsa-miR-203a-5p, hsa-miR-203b-3p, hsa-miR-203b-5p, hsa-miR-204-3p, hsa-miR-204-5p, hsa-miR-205-3p, hsa-miR-205-5p, hsa-miR-2052, hsa-miR-2053, hsa-miR-2054, hsa-miR-206, hsa-miR-208a-3p, hsa-miR-208a-5p, hsa-miR-208b-3p, hsa-miR-208b-5p, hsa-miR-20a-3p, hsa-miR-20a-5p, hsa-miR-20b-5p, hsa-miR-21-3p, hsa-miR-21-5p, hsa-miR-210-3p, hsa-miR-210-5p, hsa-miR-211-3p,
hsa-miR-211-5p, hsa-miR-2110, hsa-miR-2113, hsa-miR-2114-3p, hsa-miR-2115-5p, hsa-miR-2116-3p, hsa-miR-212-3p, hsa-miR-212-5p, hsa-miR-214-3p, hsa-miR-214-5p, hsa-miR-215-3p, hsa-miR-215-5p, hsa-miR-216a-3p, hsa-miR-216a-5p, hsa-miR-216b-3p, hsa-miR-216b-5p, hsa-miR-217-5p, hsa-miR-218-1-3p, hsa-miR-218-2-3p, hsa-miR-218-5p, hsa-miR-219a-1-3p, hsa-miR-219a-2-3p, hsa-miR-219a-5p, hsa-miR-219b-3p, hsa-miR-219b-5p,
hsa-miR-22-3p, hsa-miR-221-3p, hsa-miR-222-3p, hsa-miR-222-5p, hsa-miR-223-3p, hsa-miR-223-5p, hsa-miR-224-3p, hsa-miR-224-5p, hsa-miR-2276-3p, hsa-miR-2276-5p, hsa-miR-2277-3p, hsa-miR-2278, hsa-miR-2355-3p, hsa-miR-2355-5p, hsa-miR-23a-3p, hsa-miR-23a-5p, hsa-miR-23b-3p, hsa-miR-23b-5p, hsa-miR-23c, hsa-miR-24-1-5p, hsa-miR-24-2-5p, hsa-miR-24-3p, hsa-miR-2467-3p, hsa-miR-2467-5p, hsa-miR-25-3p,
hsa-miR-25-5p, hsa-miR-2682-5p, hsa-miR-26a-1-3p, hsa-miR-26a-5p, hsa-miR-26b-3p, hsa-miR-26b-5p, hsa-miR-27a-3p, hsa-miR-27a-5p, hsa-miR-27b-3p, hsa-miR-27b-5p, hsa-miR-28-5p, hsa-miR-2909, hsa-miR-296-3p, hsa-miR-296-5p, hsa-miR-297, hsa-miR-298, hsa-miR-299-3p, hsa-miR-299-5p, hsa-miR-29a-3p, hsa-miR-29a-5p, hsa-miR-29b-1-5p, hsa-miR-29b-2-5p, hsa-miR-29b-3p, hsa-miR-29c-3p, hsa-miR-29c-5p,
hsa-miR-300, hsa-miR-301a-3p, hsa-miR-301a-5p, hsa-miR-301b-3p, hsa-miR-301b-5p, hsa-miR-302a-3p, hsa-miR-302a-5p, hsa-miR-302b-3p, hsa-miR-302b-5p, hsa-miR-302c-3p, hsa-miR-302c-5p, hsa-miR-302d-3p, hsa-miR-302d-5p, hsa-miR-302e, hsa-miR-302f, hsa-miR-3064-3p, hsa-miR-3064-5p, hsa-miR-3065-3p, hsa-miR-3065-5p, hsa-miR-3074-3p, hsa-miR-3074-5p, hsa-miR-30a-3p, hsa-miR-30a-5p, hsa-miR-30b-3p, hsa-miR-30b-5p,
hsa-miR-30c-1-3p, hsa-miR-30c-2-3p, hsa-miR-30c-5p, hsa-miR-30d-3p, hsa-miR-30d-5p, hsa-miR-30e-3p, hsa-miR-30e-5p, hsa-miR-31-3p, hsa-miR-31-5p, hsa-miR-3120-3p, hsa-miR-3120-5p, hsa-miR-3121-3p, hsa-miR-3121-5p, hsa-miR-3122, hsa-miR-3123, hsa-miR-3124-3p, hsa-miR-3125, hsa-miR-3126-5p, hsa-miR-3127-3p, hsa-miR-3127-5p, hsa-miR-3128, hsa-miR-3129-5p, hsa-miR-3130-5p, hsa-miR-3132, hsa-miR-3133,
hsa-miR-3134, hsa-miR-3135a, hsa-miR-3135b, hsa-miR-3136-3p, hsa-miR-3139, hsa-miR-3140-3p, hsa-miR-3148, hsa-miR-3149, hsa-miR-3150a-3p, hsa-miR-3150b-3p, hsa-miR-3152-3p, hsa-miR-3152-5p, hsa-miR-3153, hsa-miR-3154, hsa-miR-3155a, hsa-miR-3155b, hsa-miR-3156-3p, hsa-miR-3157-3p, hsa-miR-3157-5p, hsa-miR-3158-3p, hsa-miR-3158-5p, hsa-miR-3159, hsa-miR-3160-3p, hsa-miR-3161, hsa-miR-3162-3p,
hsa-miR-3163, hsa-miR-3166, hsa-miR-3167, hsa-miR-3170, hsa-miR-3173-3p, hsa-miR-3173-5p, hsa-miR-3174, hsa-miR-3175, hsa-miR-3176, hsa-miR-3177-5p, hsa-miR-3178, hsa-miR-3179, hsa-miR-3180, hsa-miR-3180-3p, hsa-miR-3180-5p, hsa-miR-3182, hsa-miR-3183, hsa-miR-3187-3p, hsa-miR-3187-5p, hsa-miR-3189-3p, hsa-miR-3190-3p, hsa-miR-3190-5p, hsa-miR-3192-3p, hsa-miR-3192-5p, hsa-miR-3194-3p,
hsa-miR-3194-5p, hsa-miR-3196, hsa-miR-3197, hsa-miR-3198, hsa-miR-3199, hsa-miR-32-3p, hsa-miR-32-5p, hsa-miR-3201, hsa-miR-3202, hsa-miR-320a-3p, hsa-miR-320b, hsa-miR-320c, hsa-miR-320d, hsa-miR-320e, hsa-miR-323a-3p, hsa-miR-323b-5p, hsa-miR-324-3p, hsa-miR-324-5p, hsa-miR-326, hsa-miR-328-3p, hsa-miR-328-5p, hsa-miR-329-3p, hsa-miR-329-5p, hsa-miR-330-3p, hsa-miR-331-3p,
hsa-miR-331-5p, hsa-miR-335-3p, hsa-miR-335-5p, hsa-miR-337-3p, hsa-miR-338-3p, hsa-miR-338-5p, hsa-miR-339-3p, hsa-miR-339-5p, hsa-miR-33a-3p, hsa-miR-33a-5p, hsa-miR-33b-3p, hsa-miR-33b-5p, hsa-miR-340-5p, hsa-miR-342-3p, hsa-miR-342-5p, hsa-miR-345-3p, hsa-miR-345-5p, hsa-miR-346, hsa-miR-34a-3p, hsa-miR-34a-5p, hsa-miR-34b-3p, hsa-miR-34b-5p, hsa-miR-34c-3p, hsa-miR-34c-5p, hsa-miR-3529-3p,
hsa-miR-3605-5p, hsa-miR-3606-3p, hsa-miR-3606-5p, hsa-miR-3609, hsa-miR-361-3p, hsa-miR-361-5p, hsa-miR-3611, hsa-miR-3612, hsa-miR-3613-3p, hsa-miR-3613-5p, hsa-miR-3614-5p, hsa-miR-3615, hsa-miR-3616-3p, hsa-miR-3616-5p, hsa-miR-3617-5p, hsa-miR-3619-5p, hsa-miR-362-3p, hsa-miR-3620-3p, hsa-miR-3620-5p, hsa-miR-363-3p, hsa-miR-363-5p, hsa-miR-3646, hsa-miR-3650, hsa-miR-3652, hsa-miR-3657,
hsa-miR-3658, hsa-miR-3659, hsa-miR-365a-3p, hsa-miR-365a-5p, hsa-miR-365b-3p, hsa-miR-365b-5p, hsa-miR-3660, hsa-miR-3661, hsa-miR-3662, hsa-miR-3663-5p, hsa-miR-3664-3p, hsa-miR-3664-5p, hsa-miR-3665, hsa-miR-3666, hsa-miR-3667-3p, hsa-miR-3667-5p, hsa-miR-3668, hsa-miR-367-3p, hsa-miR-367-5p, hsa-miR-3671, hsa-miR-3672, hsa-miR-3674, hsa-miR-3677-5p, hsa-miR-3678-3p, hsa-miR-3679-3p,
hsa-miR-3679-5p, hsa-miR-3680-3p, hsa-miR-3681-3p, hsa-miR-3682-3p, hsa-miR-3686, hsa-miR-3688-3p, hsa-miR-3688-5p, hsa-miR-3689a-3p, hsa-miR-3689a-5p, hsa-miR-3689b-3p, hsa-miR-3689b-5p, hsa-miR-3689c, hsa-miR-3689d, hsa-miR-3689e, hsa-miR-3689f, hsa-miR-369-3p, hsa-miR-3690, hsa-miR-3691-3p, hsa-miR-3691-5p, hsa-miR-3692-3p, hsa-miR-3692-5p, hsa-miR-370-3p, hsa-miR-370-5p, hsa-miR-371a-5p, hsa-miR-371b-3p,
hsa-miR-371b-5p, hsa-miR-372-3p, hsa-miR-372-5p, hsa-miR-373-3p, hsa-miR-373-5p, hsa-miR-374a-5p, hsa-miR-374b-3p, hsa-miR-374b-5p, hsa-miR-374c-3p, hsa-miR-374c-5p, hsa-miR-375-3p, hsa-miR-376a-3p, hsa-miR-376a-5p, hsa-miR-376b-3p, hsa-miR-376b-5p, hsa-miR-376c-5p, hsa-miR-377-3p, hsa-miR-377-5p, hsa-miR-378a-3p, hsa-miR-378a-5p, hsa-miR-378b, hsa-miR-378c, hsa-miR-378d, hsa-miR-378e, hsa-miR-378f,
hsa-miR-378g, hsa-miR-378h, hsa-miR-378i, hsa-miR-378j, hsa-miR-379-3p, hsa-miR-380-3p, hsa-miR-381-3p, hsa-miR-382-3p, hsa-miR-382-5p, hsa-miR-383-3p, hsa-miR-383-5p, hsa-miR-384, hsa-miR-3908, hsa-miR-3909, hsa-miR-3910, hsa-miR-3911, hsa-miR-3912-5p, hsa-miR-3913-5p, hsa-miR-3915, hsa-miR-3916, hsa-miR-3917, hsa-miR-3918, hsa-miR-3919, hsa-miR-3920, hsa-miR-3922-3p,
hsa-miR-3922-5p, hsa-miR-3924, hsa-miR-3925-5p, hsa-miR-3926, hsa-miR-3927-3p, hsa-miR-3927-5p, hsa-miR-3928-3p, hsa-miR-3929, hsa-miR-3934-3p, hsa-miR-3934-5p, hsa-miR-3935, hsa-miR-3937, hsa-miR-3940-3p, hsa-miR-3941, hsa-miR-3942-3p, hsa-miR-3942-5p, hsa-miR-3943, hsa-miR-3944-5p, hsa-miR-3972, hsa-miR-3976, hsa-miR-3978, hsa-miR-409-3p, hsa-miR-409-5p, hsa-miR-410-3p, hsa-miR-410-5p,
hsa-miR-411-3p, hsa-miR-411-5p, hsa-miR-412-3p, hsa-miR-421, hsa-miR-422a, hsa-miR-423-3p, hsa-miR-423-5p, hsa-miR-424-3p, hsa-miR-424-5p, hsa-miR-425-3p, hsa-miR-425-5p, hsa-miR-4251, hsa-miR-4252, hsa-miR-4256, hsa-miR-4257, hsa-miR-4260, hsa-miR-4261, hsa-miR-4263, hsa-miR-4264, hsa-miR-4265, hsa-miR-4267, hsa-miR-4269, hsa-miR-4270, hsa-miR-4271, hsa-miR-4272,
hsa-miR-4273, hsa-miR-4274, hsa-miR-4276, hsa-miR-4277, hsa-miR-4278, hsa-miR-4279, hsa-miR-4282, hsa-miR-4284, hsa-miR-4285, hsa-miR-4286, hsa-miR-4287, hsa-miR-4289, hsa-miR-429, hsa-miR-4290, hsa-miR-4291, hsa-miR-4292, hsa-miR-4293, hsa-miR-4294, hsa-miR-4295, hsa-miR-4296, hsa-miR-4297, hsa-miR-4298, hsa-miR-4300, hsa-miR-4301, hsa-miR-4302,
hsa-miR-4303, hsa-miR-4305, hsa-miR-4306, hsa-miR-4307, hsa-miR-4308, hsa-miR-4309, hsa-miR-431-5p, hsa-miR-4310, hsa-miR-4311, hsa-miR-4312, hsa-miR-4313, hsa-miR-4314, hsa-miR-4316, hsa-miR-4318, hsa-miR-4319, hsa-miR-432-5p, hsa-miR-4320, hsa-miR-4322, hsa-miR-4323, hsa-miR-4324, hsa-miR-4325, hsa-miR-4326, hsa-miR-4327, hsa-miR-4328, hsa-miR-433-3p,
hsa-miR-4418, hsa-miR-4421, hsa-miR-4422, hsa-miR-4423-5p, hsa-miR-4425, hsa-miR-4426, hsa-miR-4428, hsa-miR-4429, hsa-miR-4430, hsa-miR-4432, hsa-miR-4433a-3p, hsa-miR-4433a-5p, hsa-miR-4433b-3p, hsa-miR-4433b-5p, hsa-miR-4434, hsa-miR-4435, hsa-miR-4436a, hsa-miR-4436b-3p, hsa-miR-4436b-5p, hsa-miR-4438, hsa-miR-4441, hsa-miR-4443, hsa-miR-4444, hsa-miR-4445-5p, hsa-miR-4446-3p,
hsa-miR-4446-5p, hsa-miR-4447, hsa-miR-4448, hsa-miR-4450, hsa-miR-4451, hsa-miR-4452, hsa-miR-4454, hsa-miR-4455, hsa-miR-4456, hsa-miR-4457, hsa-miR-4458, hsa-miR-4463, hsa-miR-4464, hsa-miR-4465, hsa-miR-4467, hsa-miR-4468, hsa-miR-4469, hsa-miR-4470, hsa-miR-4471, hsa-miR-4472, hsa-miR-4474-5p, hsa-miR-4475, hsa-miR-4476, hsa-miR-4477a, hsa-miR-4477b,
hsa-miR-4478, hsa-miR-448, hsa-miR-4480, hsa-miR-4481, hsa-miR-4482-5p, hsa-miR-4483, hsa-miR-4484, hsa-miR-4485-5p, hsa-miR-4486, hsa-miR-4487, hsa-miR-4488, hsa-miR-4490, hsa-miR-4491, hsa-miR-4492, hsa-miR-4495, hsa-miR-4496, hsa-miR-4497, hsa-miR-4498, hsa-miR-4499, hsa-miR-449a, hsa-miR-449b-3p, hsa-miR-449b-5p, hsa-miR-449c-5p, hsa-miR-4500, hsa-miR-4501,
hsa-miR-4502, hsa-miR-4503, hsa-miR-4505, hsa-miR-4508, hsa-miR-450a-1-3p, hsa-miR-450a-2-3p, hsa-miR-450b-3p, hsa-miR-450b-5p, hsa-miR-4510, hsa-miR-4511, hsa-miR-4512, hsa-miR-4514, hsa-miR-4515, hsa-miR-4516, hsa-miR-4517, hsa-miR-4519, hsa-miR-451a, hsa-miR-451b, hsa-miR-452-3p, hsa-miR-452-5p, hsa-miR-4521, hsa-miR-4522, hsa-miR-4524a-3p, hsa-miR-4524a-5p, hsa-miR-4524b-3p,
hsa-miR-4524b-5p, hsa-miR-4525, hsa-miR-4526, hsa-miR-4527, hsa-miR-4528, hsa-miR-4529-5p, hsa-miR-4530, hsa-miR-4531, hsa-miR-4533, hsa-miR-4534, hsa-miR-4537, hsa-miR-454-3p, hsa-miR-4540, hsa-miR-455-3p, hsa-miR-455-5p, hsa-miR-4632-3p, hsa-miR-4632-5p, hsa-miR-4635, hsa-miR-4638-3p, hsa-miR-4638-5p, hsa-miR-4639-3p, hsa-miR-4639-5p, hsa-miR-4640-5p, hsa-miR-4642, hsa-miR-4643,
hsa-miR-4644, hsa-miR-4645-5p, hsa-miR-4646-3p, hsa-miR-4646-5p, hsa-miR-4647, hsa-miR-4649-3p, hsa-miR-4650-5p, hsa-miR-4651, hsa-miR-4652-3p, hsa-miR-4656, hsa-miR-4657, hsa-miR-4658, hsa-miR-4659a-3p, hsa-miR-4659b-3p, hsa-miR-466, hsa-miR-4660, hsa-miR-4662a-3p, hsa-miR-4662a-5p, hsa-miR-4662b, hsa-miR-4663, hsa-miR-4664-5p, hsa-miR-4667-3p, hsa-miR-4667-5p, hsa-miR-4668-3p, hsa-miR-4668-5p,
hsa-miR-4669, hsa-miR-4670-3p, hsa-miR-4671-3p, hsa-miR-4672, hsa-miR-4673, hsa-miR-4675, hsa-miR-4676-3p, hsa-miR-4676-5p, hsa-miR-4677-3p, hsa-miR-4677-5p, hsa-miR-4678, hsa-miR-4680-5p, hsa-miR-4681, hsa-miR-4683, hsa-miR-4684-3p, hsa-miR-4684-5p, hsa-miR-4685-3p, hsa-miR-4685-5p, hsa-miR-4686, hsa-miR-4689, hsa-miR-4690-3p, hsa-miR-4690-5p, hsa-miR-4691-3p, hsa-miR-4691-5p, hsa-miR-4692,
hsa-miR-4693-3p, hsa-miR-4693-5p, hsa-miR-4695-3p, hsa-miR-4695-5p, hsa-miR-4697-3p, hsa-miR-4697-5p, hsa-miR-4698, hsa-miR-4699-3p, hsa-miR-4700-3p, hsa-miR-4700-5p, hsa-miR-4701-3p, hsa-miR-4701-5p, hsa-miR-4703-3p, hsa-miR-4703-5p, hsa-miR-4704-3p, hsa-miR-4705, hsa-miR-4706, hsa-miR-4707-3p, hsa-miR-4707-5p, hsa-miR-4709-3p, hsa-miR-4709-5p, hsa-miR-4711-3p, hsa-miR-4711-5p, hsa-miR-4712-3p, hsa-miR-4713-3p,
hsa-miR-4713-5p, hsa-miR-4714-3p, hsa-miR-4714-5p, hsa-miR-4715-3p, hsa-miR-4716-3p, hsa-miR-4716-5p, hsa-miR-4717-5p, hsa-miR-4719, hsa-miR-4720-3p, hsa-miR-4721, hsa-miR-4722-3p, hsa-miR-4722-5p, hsa-miR-4723-3p, hsa-miR-4723-5p, hsa-miR-4724-3p, hsa-miR-4725-3p, hsa-miR-4726-5p, hsa-miR-4727-5p, hsa-miR-4728-5p, hsa-miR-4729, hsa-miR-4731-5p, hsa-miR-4732-3p, hsa-miR-4733-3p, hsa-miR-4734, hsa-miR-4735-3p
